# ZNF581 human tf ARCHS4 coexpression

Organism: Homo sapiens
Source: Enrichr library ARCHS4 TFs Coexp
Set type: genes whose expression correlates most with the named gene across public RNA-seq samples
Resource: http://amp.pharm.mssm.edu/archs4

Genes (299):
ABCC6P2, AC005682.6, AC007390.4, AC012314.1, AC012314.2, AC012314.3, AC015977.5, AC096649.1, ACTR5, ADISSP, AHCY, ALG1L15P, ALKBH7, ANO8, AP2S1, APRT, ARGFX, ARL4D, ATF4, ATP1B3P1, ATP5IF1, ATP6V0CP3, AURKAIP1, AURKC, B3GALT6,
BAK1, BBLN, BCL2L12, BCS1L, BECN2, BEST2, BGLAP, BIK, BRDT, BRI3, BTF3, BTN1A1, C1QBP, CCDC124, CCDC86, CCNB1, CCNB1IP1, CCNE1, CCT4, CD320, CDC20, CDC34, CDCA4, CDIPT, CDT1,
CLPP, COPRS, COX20P2, COX5A, CTB-25J19.1, CTD-2218G20.1, DDT, DNAJC15, DPPA2, DPPA3, DPPA3P2, DUXA, DUXB, DVL2, EEF1B2P6, EEF1G, EIF3F, EIF3G, EIF3L, EIF4EBP1, ELOF1, EMC6, ENTR1, ESS2, EXOSC4,
FAM151A, FAM162B, FAM174C, FAU, FDX1P1, FER1L6, FMR1NB, FOXR1, FRAT2, GADD45GIP1, GINS3, GIP, GNG5, GNL1, GPATCH3, GPX4, GRWD1, H3P6, HIGD2A, HNRNPA1P70, HNRNPCL1, HNRNPCL2, HNRNPCL3, IMP3, ISOC2,
JAGN1, JMJD8, KHDC1L, KHDC1P1, KHDC3L, KLF17, LAGE3, LRRC75B, LSM2, LSM4, LYPLA2, MAD2L2, MAJIN, MBD2, MBD3L2, MFSD2A, MIS18A, MPV17L2, MRPL10, MRPL12, MRPL28, MRPL34, MRPS12, MRPS15, MRPS2,
MRPS24, MRPS26, MZT2B, NAA11, NACA, NACAD, NANOGNB, NDUFB11, NHP2, NIP7, NME2, NME4, NOB1, NPM3, NSA2, OIP5, PDCD2L, PDCL3, PGAM1, PHB2, PLK5, POLR1D, POLR2E, POP7, PPAN,
PPP4C, PQBP1, PRAMEF11, PRAMEF12, PRAMEF14, PRAMEF15, PRAMEF17, PRAMEF18, PRAMEF19, PRAMEF20, PRAMEF22, PRAMEF25, PRAMEF26, PRAMEF27, PRAMEF4, PRAMEF5, PRAMEF6, PRDX4, PRELID1, PRPF31, PUSL1, RAB34, RACK1, RBMY1A1, RBPMS2,
RFPL4B, RFXANK, RHOXF2B, RNPS1, ROMO1, RP11-1137G4.4, RP11-1217F2.22, RP11-157G21.2, RP11-158N24.1, RP11-20I20.1, RP11-257K9.8, RP11-325O24.5, RP11-341D18.2, RP11-402P6.12, RP11-402P6.15, RP11-432M8.17, RP11-554D14.4, RP11-561N12.2, RP11-88I21.1, RP5-928E24.4, RPF1, RPL10A, RPL11, RPL12, RPL13A,
RPL17, RPL18, RPL28, RPL29, RPL3, RPL36, RPL5, RPL7A, RPL8, RPLP0, RPLP2, RPS10, RPS11, RPS13, RPS15, RPS15AP38, RPS16P9, RPS17, RPS18, RPS19, RPS19BP1, RPS2, RPS20, RPS20P24, RPS23,
RPS25, RPS28, RPS5, RPS7, RPS8, RPS9, RPSA, RUVBL2, RXFP4, SALL4, SBK1, SELENOH, SERTAD1, SERTAD3, SIX3, SLC25A33, SLC25A6, SLC35D2, SNAI1P1, SNAPC2, SNRPA, SNRPA1, SNRPB, SNU13, SOX15,
SOX3, SPMIP9, SSNA1, SSX2, SSX2B, SSX4, SSX4B, STAM, STX10, SUPT4H1, TAFA3, TAS1R1, TEAD4, TEX19, THAP7, TIMM13, TIMM8A, TMEM147, TMEM92, TPRX1, TPRX2, TRIM53AP, TRIM60, TRIM75, TUFM,
UBE2C, UBTD1, UBXN1, UQCC4, VHL, VKORC1, WDR18, YRDC, YY1, ZIM3, ZNF280A, ZNF296, ZNF302, ZNF394, ZNF479, ZNF534, ZNF574, ZNF580, ZNF593, ZNF679, ZNF723, ZNF735, ZSCAN4, ZSCAN5B
